Disease: Chronobiology Disorders
Species: Homo sapiens
Database: Rat Genome Database disease ontology annotations
Description: Disruptions of the rhythmic cycle of bodily functions or activities.
Identifier: DOID:9004980
Synonyms: Biological Clock Disturbance; Chronobiology Disorder; Circadian Dysregulation; Circadian Rhythm Disorder; Psychogenic Inversion of Circadian Rhythm
Parent terms: is a nervous system disease
Child terms with annotated genes: advanced sleep phase syndrome (9); Smith-Magenis syndrome (9)
Evidence codes: EXP inferred from experiment; ISO sequence orthology

Genes annotated directly (5):
- AHR (aryl hydrocarbon receptor): EXP from CTD PMID:23291558
- NCOA2 (nuclear receptor coactivator 2): ISO PMID:27432117
- NPAS2 (neuronal PAS domain protein 2): EXP from CTD PMID:31284022
- PPARG (peroxisome proliferator activated receptor gamma): EXP from CTD PMID:22899986
- SGO1 (shugoshin 1): EXP from CTD PMID:25282101

Further genes annotated to more specific terms (18):
- CC2D1A (coiled-coil and C2 domain containing 1A)
- CRY1 (cryptochrome circadian regulator 1)
- NFIL3 (nuclear factor, interleukin 3 regulated)
- TIMELESS (timeless circadian regulator)
- PER2 (period circadian regulator 2)
- BHLHE40 (basic helix-loop-helix family member e40)
- RAI1 (retinoic acid induced 1)
- CSNK1D (casein kinase 1 delta)
- KMT2D (lysine methyltransferase 2D)
- RORC (RAR related orphan receptor C)
- MAP2K2 (mitogen-activated protein kinase kinase 2)
- AANAT (aralkylamine N-acetyltransferase)
- PER3 (period circadian regulator 3)
- SMS (spermine synthase)
- KDM5C (lysine demethylase 5C)
- ZEB2 (zinc finger E-box binding homeobox 2)
- JAKMIP1 (janus kinase and microtubule interacting protein 1)
- GLDC (glycine decarboxylase)
